SLC25A6 (Homo sapiens): relations recorded in curated interaction databases

SLC25A6 interacts with A2M (IntAct) [PMID 17174955]; A2ML1 (BioGRID) [PMID 33961781]; AAR2 (BioGRID) [PMID 28515276]; ACE2 (BioGRID) [PMID 34709727, 36057605, 36584595]; ACP3 (BioGRID) [PMID 33961781]; ACP7 (BioGRID) [PMID 33961781]; ACTB (IntAct) [PMID 17174955]; ADRB2 (BioGRID) [PMID 23798571]; AGO1 (IntAct) [PMID 17932509]; AGO2 (IntAct) [PMID 17932509]; AGR2 (BioGRID) [PMID 30575818]; AHSA1 (BioGRID) [PMID 26693507]; AKR1B10 (BioGRID) [PMID 33961781]; ALOX12B (BioGRID) [PMID 33961781]; ALPP (IntAct) [PMID 17174955]; AMBRA1 (BioGRID) [PMID 30166453]; ANKRD55 (BioGRID) [PMID 31620119]; ANLN (BioGRID) [PMID 31586073]; ANXA8 (BioGRID) [PMID 33961781]; AP2B1 (IntAct/BioGRID) [PMID 25416956, 29892012]; AP2M1 (BioGRID) [PMID 24189400]; APOD (IntAct) [PMID 17174955]; APP (IntAct) [PMID 30664241]; AQP3 (BioGRID) [PMID 33961781]; AR (BioGRID) [PMID 32814769].
SLC25A6 interacts with ARAF (BioGRID) [PMID 29777862]; ARL8B (IntAct) [PMID 17174955]; ASAH1 (IntAct) [PMID 17174955]; ASB14 (BioGRID) [PMID 24337577]; ASB18 (BioGRID) [PMID 24337577]; ASB8 (BioGRID) [PMID 24337577]; ASPRV1 (BioGRID) [PMID 33961781]; ASS1 (BioGRID) [PMID 35271311]; ATAD3A (IntAct) [PMID 22453275]; ATP12A (BioGRID) [PMID 33961781]; ATP5F1A (IntAct) [PMID 17174955]; ATP5F1B (IntAct) [PMID 17174955]; ATP6V0D1 (IntAct/BioGRID) [PMID 17174955, 26344197]; ATP6V1A (IntAct) [PMID 17174955]; ATP6V1B2 (IntAct) [PMID 17174955]; ATXN3 (BioGRID) [PMID 29111377, 30455355]; AURKB (BioGRID) [PMID 31586073]; AZU1 (IntAct) [PMID 17174955]; BAG3 (IntAct/BioGRID) [PMID 26496610]; BMI1 (IntAct) [PMID 34316702]; BRD3 (BioGRID) [PMID 30554943]; BRD4 (BioGRID) [PMID 30554943]; BRD7 (BioGRID) [PMID 30940648]; BRDT (BioGRID) [PMID 30554943]; BSG (BioGRID) [PMID 33961781].
SLC25A6 interacts with BTF3 (BioGRID) [PMID 33644029]; C15orf48 (BioGRID) [PMID 27499296]; C3 (BioGRID) [PMID 33961781]; C9orf78 (BioGRID) [PMID 35241646]; CACNG7 (BioGRID) [PMID 33961781]; CALML3 (BioGRID) [PMID 33961781]; CALML5 (BioGRID) [PMID 33961781]; CAND1 (IntAct/BioGRID) [PMID 21145461]; CAPN6 (IntAct) [PMID 17174955]; CAPNS2 (BioGRID) [PMID 33961781]; CASP14 (BioGRID) [PMID 33961781]; CCDC8 (BioGRID) [PMID 24711643]; CCNF (BioGRID) [PMID 33729478, 36114006]; CD177 (IntAct) [PMID 21193407]; CD79B (IntAct/BioGRID) [PMID 28514442, 33961781]; CDC37 (BioGRID) [PMID 24189400]; CDC42 (IntAct/BioGRID) [PMID 31980649]; CDK7 (BioGRID) [PMID 36042349]; CFTR (IntAct) [PMID 31324722, 36012204]; CHCHD10 (BioGRID) [PMID 27499296]; CHD3 (IntAct/BioGRID) [PMID 16169070, 28977666]; CHD4 (BioGRID) [PMID 28977666]; CHEK2 (IntAct/BioGRID) [PMID 25640309]; CHGB (IntAct/BioGRID/HPRD) [PMID 16169070]; CHMP4B (BioGRID) [PMID 31586073].
SLC25A6 interacts with CHMP4C (BioGRID) [PMID 31586073]; CHRM4 (IntAct/BioGRID) [PMID 28514442]; CIAO2B (BioGRID) [PMID 23891004]; CIC (BioGRID) [PMID 29844126]; CIT (BioGRID) [PMID 31586073]; CKMT1A (IntAct) [PMID 17174955]; CKMT1B (IntAct) [PMID 17174955]; CLEC2D (IntAct/BioGRID) [PMID 28514442, 33961781]; CLEC4C (BioGRID) [PMID 33961781]; CLN3 (BioGRID) [PMID 23464991]; CLN5 (BioGRID) [PMID 23464991]; CLPP (BioGRID) [PMID 32628020]; CLUAP1 (BioGRID) [PMID 29615496]; CMC1 (IntAct) [PMID 23260140]; CNDP1 (IntAct/BioGRID) [PMID 28514442]; COIL (BioGRID) [PMID 34079125]; COP1 (BioGRID) [PMID 37689310]; COPS5 (IntAct/BioGRID) [PMID 21145461]; COQ2 (IntAct/BioGRID) [PMID 29128334]; COQ9 (BioGRID) [PMID 27499296]; COX14 (IntAct) [PMID 23260140]; COX15 (IntAct/BioGRID) [PMID 29128334]; COX8A (BioGRID) [PMID 34079125]; CPA4 (BioGRID) [PMID 33961781]; CRYAB (BioGRID) [PMID 33961781].
SLC25A6 interacts with CTBP1 (IntAct) [PMID 31041561]; CTDSP1 (BioGRID) [PMID 33961781]; CTSG (IntAct) [PMID 17174955]; CTSV (BioGRID) [PMID 33961781]; CUL1 (IntAct/BioGRID) [PMID 21145461]; CUL3 (IntAct/BioGRID) [PMID 21145461]; CUL4A (IntAct/BioGRID) [PMID 21145461]; CUTC (IntAct) [PMID 16169070]; CYLD (BioGRID) [PMID 27591049]; CYP11A1 (IntAct) [PMID 17174955]; CYP19A1 (IntAct) [PMID 17174955]; DDOST (IntAct) [PMID 17174955]; DDRGK1 (BioGRID) [PMID 32807901]; DDX24 (BioGRID) [PMID 35864588]; DGLUCY (BioGRID) [PMID 27499296]; DICER1 (IntAct) [PMID 21858095]; DKK3 (IntAct/BioGRID) [PMID 28514442, 33961781]; DLST (IntAct/BioGRID) [PMID 17174955, 29128334]; DNAH12 (BioGRID) [PMID 24337577]; DNAJA3 (BioGRID) [PMID 33957083]; DOT1L (BioGRID) [PMID 35850772]; DPP4 (BioGRID) [PMID 34709727]; DUX4 (IntAct/BioGRID) [PMID 26816005]; DYRK2 (IntAct) [PMID 32707033]; E2F3 (IntAct) [PMID 22157815].
SLC25A6 interacts with EFTUD2 (BioGRID) [PMID 28515276]; ELK1 (IntAct/BioGRID) [PMID 31980649]; EMC1 (BioGRID) [PMID 27342126]; EMC4 (BioGRID) [PMID 27342126]; EP300 (BioGRID) [PMID 33742100]; ERBB3 (BioGRID) [PMID 24189400]; ERGIC3 (IntAct/BioGRID) [PMID 28514442]; ESR1 (IntAct/BioGRID) [PMID 25604459, 33731348]; ESRRB (BioGRID) [PMID 24189400]; EVPL (BioGRID) [PMID 33961781]; EZH2 (BioGRID) [PMID 36517590]; FAM131B (IntAct/BioGRID) [PMID 28514442]; FAM187B (IntAct/BioGRID) [PMID 26186194, 28514442, 33961781]; FANCD2 (BioGRID) [PMID 31180492]; FBP1 (BioGRID) [PMID 32041737]; FBXO42 (BioGRID) [PMID 36129980]; FBXO6 (BioGRID) [PMID 22268729]; FBXO7 (BioGRID) [PMID 27503909]; FCGBP (BioGRID) [PMID 33961781]; FCN3 (BioGRID) [PMID 33961781]; FGB (BioGRID) [PMID 33961781]; FGFR1 (BioGRID) [PMID 18022941]; FGFR3 (IntAct/BioGRID/HPRD) [PMID 16169070]; FGG (BioGRID) [PMID 33961781]; FHIP1A (IntAct) [PMID 34882091].
SLC25A6 interacts with FLG (BioGRID) [PMID 33961781]; FSCN1 (BioGRID) [PMID 31298480]; FURIN (BioGRID) [PMID 34709727]; FZR1 (BioGRID) [PMID 33306668]; G3BP1 (IntAct) [PMID 34901782]; GAA (IntAct/BioGRID) [PMID 28514442]; GABARAP (IntAct) [PMID 20562859]; GABRA1 (BioGRID) [PMID 36030824]; GAN (BioGRID) [PMID 26460568]; GAPDH (IntAct) [PMID 17174955]; GBA1 (IntAct) [PMID 17174955]; GLB1 (IntAct) [PMID 17174955]; GLMP (IntAct/BioGRID) [PMID 28514442, 33961781]; GLUL (BioGRID) [PMID 33961781]; GM2A (BioGRID) [PMID 33961781]; GNB2 (BioGRID) [PMID 37689310]; GPR182 (BioGRID) [PMID 33961781]; GRB2 (IntAct/BioGRID) [PMID 21706016, 31980649]; GUSB (IntAct) [PMID 17174955]; H2AX (IntAct/BioGRID) [PMID 20000738]; H4C1 (BioGRID) [PMID 30804502]; H4C11 (BioGRID) [PMID 30804502]; H4C12 (BioGRID) [PMID 30804502]; H4C13 (BioGRID) [PMID 30804502]; H4C14 (BioGRID) [PMID 30804502].
SLC25A6 interacts with H4C15 (BioGRID) [PMID 30804502]; H4C16 (BioGRID) [PMID 30804502]; H4C2 (BioGRID) [PMID 30804502]; H4C3 (BioGRID) [PMID 30804502]; H4C4 (BioGRID) [PMID 30804502]; H4C5 (BioGRID) [PMID 30804502]; H4C6 (BioGRID) [PMID 30804502]; H4C8 (BioGRID) [PMID 30804502]; H4C9 (BioGRID) [PMID 30804502]; HAL (BioGRID) [PMID 33961781]; HDAC1 (IntAct/BioGRID) [PMID 31980649]; HDAC5 (BioGRID) [PMID 21081666]; HDAC6 (BioGRID) [PMID 35676659]; HECW2 (BioGRID) [PMID 24163370]; HEXIM1 (BioGRID) [PMID 29845934]; HLA-DPB1 (BioGRID) [PMID 33961781]; HPGD (BioGRID) [PMID 33961781]; HSF1 (BioGRID) [PMID 36339263]; HSPA5 (IntAct/BioGRID) [PMID 17174955, 36042349]; HSPA8 (BioGRID) [PMID 27684187]; HSPB1 (BioGRID) [PMID 30669930]; HSPD1 (IntAct) [PMID 17174955]; HUWE1 (BioGRID) [PMID 25147182]; IKBKG (IntAct) [PMID 14743216]; IL12RB1 (BioGRID) [PMID 33961781].
SLC25A6 interacts with INPPL1 (BioGRID) [PMID 19380743]; ISG15 (BioGRID) [PMID 33024031]; ISLR (IntAct/BioGRID) [PMID 26186194, 28514442, 33961781]; ITFG1 (BioGRID) [PMID 25437307]; ITGAD (BioGRID) [PMID 33961781]; ITLN1 (BioGRID) [PMID 33961781]; IVL (BioGRID) [PMID 33961781]; JUN (IntAct) [PMID 25609649]; KARS1 (IntAct/BioGRID/HPRD) [PMID 16169070]; KATNIP (IntAct) [PMID 26714646]; KBTBD4 (BioGRID) [PMID 35379950]; KDF1 (BioGRID) [PMID 32239614]; KIF14 (BioGRID) [PMID 31586073]; KIF23 (BioGRID) [PMID 31586073]; KLK10 (BioGRID) [PMID 33961781]; KLK6 (BioGRID) [PMID 33961781]; KLK7 (BioGRID) [PMID 33961781]; KLK9 (BioGRID) [PMID 33961781]; KRT31 (IntAct/BioGRID) [PMID 25416956]; KRTAP4-12 (IntAct/BioGRID/HPRD) [PMID 16189514]; LARP7 (BioGRID) [PMID 26725010, 29845934]; LCK (IntAct/BioGRID) [PMID 31980649]; LCN2 (BioGRID) [PMID 33961781]; LCOR (BioGRID) [PMID 26186194, 33961781]; LGALS7 (BioGRID) [PMID 33961781].
SLC25A6 interacts with LGALS7B (BioGRID) [PMID 33961781]; LGALS9 (BioGRID) [PMID 31995728]; LIN28A (IntAct) [PMID 34816099]; LMNA (BioGRID) [PMID 22939629]; LRP1 (IntAct/BioGRID) [PMID 28514442, 33961781]; LRRC25 (BioGRID) [PMID 33961781]; LRRK2 (IntAct) [PMID 21370995, 24725412]; LRRN4CL (BioGRID) [PMID 33961781]; LZTS2 (IntAct/BioGRID) [PMID 25416956]; MAD2L2 (IntAct/BioGRID) [PMID 29656893, 30154076]; MAFB (BioGRID) [PMID 31822558]; MAGEA8 (BioGRID) [PMID 33961781]; MAOA (IntAct) [PMID 17174955]; MAP1B (BioGRID) [PMID 35777956]; MAP1LC3A (IntAct) [PMID 20562859]; MAP1LC3B (IntAct/BioGRID) [PMID 20562859, 33545068]; MAP3K1 (IntAct) [PMID 14743216]; MAP3K14 (IntAct/BioGRID) [PMID 31980649]; MAP3K3 (IntAct) [PMID 14743216]; MAPK7 (IntAct/BioGRID) [PMID 31980649]; MAPT (IntAct) [PMID 35063084]; MAX (IntAct) [PMID 20195357]; MCM2 (BioGRID) [PMID 25963833]; MEPCE (BioGRID) [PMID 29845934]; METTL14 (IntAct/BioGRID) [PMID 29507755].
SLC25A6 interacts with MFSD4A (BioGRID) [PMID 33961781]; MGARP (BioGRID) [PMID 33961781]; MGMT (BioGRID) [PMID 16226712]; MID2 (IntAct/BioGRID) [PMID 25416956]; MKI67 (IntAct/BioGRID) [PMID 26949251]; MPO (IntAct) [PMID 17174955]; MRPL40 (IntAct) [PMID 23260140]; MRPL46 (IntAct) [PMID 23260140]; MRPL48 (IntAct) [PMID 23260140]; MRPL58 (IntAct/BioGRID) [PMID 20186120]; MT-CO1 (IntAct) [PMID 23260140]; MTUS2 (IntAct/BioGRID) [PMID 21516116, 25416956]; MYC (BioGRID) [PMID 35013218, 36424410]; MYCN (BioGRID) [PMID 35013218]; NAAA (BioGRID) [PMID 33961781]; NAGK (BioGRID) [PMID 33961781]; NCBP2 (IntAct) [PMID 32960270]; NCCRP1 (BioGRID) [PMID 33961781]; NDN (IntAct/BioGRID) [PMID 32529326]; NDRG1 (IntAct/BioGRID) [PMID 17220478]; NDRG2 (BioGRID) [PMID 33961781]; NDUFA13 (IntAct/BioGRID) [PMID 24344204]; NDUFA4 (BioGRID) [PMID 27499296]; NDUFB8 (BioGRID) [PMID 22939629, 26344197]; NDUFV3 (BioGRID) [PMID 22939629].
SLC25A6 interacts with NEK4 (IntAct/BioGRID) [PMID 25798074]; NF2 (BioGRID) [PMID 26549023]; NFKB1 (IntAct) [PMID 25609649]; NFX1 (BioGRID) [PMID 31059266]; NINL (BioGRID) [PMID 26485645]; NLRP7 (BioGRID) [PMID 33838681]; NMRAL1 (BioGRID) [PMID 31796584]; NNT (BioGRID) [PMID 22939629]; NOTCH2NLA (IntAct/BioGRID) [PMID 25416956]; NPTN (BioGRID) [PMID 33961781]; NR2C2 (BioGRID) [PMID 30463901]; NTRK1 (IntAct/BioGRID) [PMID 25921289, 35384245]; NUDCD2 (BioGRID) [PMID 32665550]; NUPR1 (BioGRID) [PMID 32780723]; OPALIN (BioGRID) [PMID 33961781]; OSTM1 (BioGRID) [PMID 33961781]; P2RY6 (IntAct/BioGRID) [PMID 30833792]; PAGR1 (BioGRID) [PMID 23508102]; PAK1 (IntAct/BioGRID) [PMID 31980649]; PCDH7 (BioGRID) [PMID 36762613]; PDCD1 (IntAct/BioGRID) [PMID 28514442]; PHB1 (BioGRID) [PMID 27025967]; PHGDH (BioGRID) [PMID 35271311]; PIH1D1 (BioGRID) [PMID 28515276]; PLA2G4D (BioGRID) [PMID 33961781].
SLC25A6 interacts with PLBD1 (BioGRID) [PMID 33961781]; PLEKHA4 (BioGRID) [PMID 31091453]; PLSCR1 (IntAct/BioGRID/HPRD) [PMID 16189514]; PMEL (IntAct/BioGRID) [PMID 28514442]; PMM2 (BioGRID) [PMID 26344197]; POF1B (BioGRID) [PMID 33961781]; POLR3E (IntAct/BioGRID) [PMID 26496610]; PPL (BioGRID) [PMID 33961781]; PPP1R15A (IntAct) [PMID 29109149]; PPP2R5A (BioGRID) [PMID 33961781]; PPP2R5B (BioGRID) [PMID 33961781]; PPP2R5C (BioGRID) [PMID 33961781]; PPP2R5D (BioGRID) [PMID 33961781]; PPT1 (BioGRID) [PMID 26217791]; PRC1 (BioGRID) [PMID 31586073]; PRKCE (IntAct/BioGRID) [PMID 31980649]; PRKCI (IntAct/BioGRID) [PMID 31980649]; PRKCZ (IntAct/BioGRID) [PMID 31980649]; PRKN (BioGRID) [PMID 32929329, 35256949]; PRPF8 (BioGRID) [PMID 28515276]; PRSS23 (IntAct/BioGRID/HPRD) [PMID 16169070]; PRSS8 (BioGRID) [PMID 33961781]; PRTN3 (IntAct) [PMID 17174955]; PSMB10 (BioGRID) [PMID 35271311]; PSMD10 (BioGRID) [PMID 33961781].
SLC25A6 interacts with PXN (IntAct/BioGRID) [PMID 31980649]; RAB5A (BioGRID) [PMID 33961781]; RACK1 (IntAct) [PMID 16169070]; RAMP3 (BioGRID) [PMID 33961781]; RBM39 (BioGRID) [PMID 28302793]; RBM47 (BioGRID) [PMID 29395067]; RBX1 (BioGRID) [PMID 30349055]; RC3H2 (BioGRID) [PMID 30209976]; RDH13 (IntAct) [PMID 23260140]; RECQL4 (BioGRID) [PMID 29229926]; RELA (IntAct) [PMID 14743216]; RIGI (BioGRID) [PMID 32513696]; RIPK4 (IntAct/BioGRID) [PMID 26972000]; RNASE7 (BioGRID) [PMID 33961781]; RNF113A (BioGRID) [PMID 35819319]; RNF31 (BioGRID) [PMID 27545878]; RPL10 (BioGRID) [PMID 22939629]; RPL10A (BioGRID) [PMID 22939629]; RPL10L (BioGRID) [PMID 22939629]; RPL7A (BioGRID) [PMID 22939629]; RPLP0P6 (BioGRID) [PMID 22939629]; RRBP1 (IntAct/BioGRID) [PMID 30021884]; RRP1B (IntAct) [PMID 20926688]; RUFY1 (BioGRID) [PMID 36282215]; RYBP (IntAct/BioGRID) [PMID 34316702].
SLC25A6 interacts with S100A2 (BioGRID) [PMID 33961781]; S100A7A (BioGRID) [PMID 33961781]; SARS1 (BioGRID) [PMID 35271311]; SBSN (BioGRID) [PMID 33961781]; SCAF11 (IntAct/BioGRID) [PMID 26496610]; SCARB2 (IntAct) [PMID 17174955]; SCGB2A2 (BioGRID) [PMID 33961781]; SDR16C5 (BioGRID) [PMID 33961781]; SDR9C7 (BioGRID) [PMID 33961781]; SERPINB13 (BioGRID) [PMID 33961781]; SERPINB2 (BioGRID) [PMID 33961781]; SERPINB3 (BioGRID) [PMID 33961781]; SERPINB4 (BioGRID) [PMID 33961781]; SH3BGRL (IntAct/BioGRID) [PMID 31980649]; SINHCAF (BioGRID) [PMID 22865885]; SIRT4 (IntAct/BioGRID) [PMID 17715127]; SKI (BioGRID) [PMID 25670202]; SLAMF1 (BioGRID) [PMID 33961781]; SLC15A3 (IntAct/BioGRID) [PMID 30833792]; SLC16A11 (IntAct) [PMID 28666119]; SLC22A4 (BioGRID) [PMID 33961781]; SLC25A20 (BioGRID) [PMID 26344197]; SLC25A24 (BioGRID) [PMID 26344197]; SLC25A4 (BioGRID) [PMID 33961781]; SLC25A5 (IntAct/BioGRID) [PMID 17174955, 23260140, 33961781].
SLC25A6 interacts with SMAD2 (IntAct/BioGRID) [PMID 18729074]; SMIM20 (IntAct) [PMID 23260140]; SMU1 (BioGRID) [PMID 37689310]; SMURF2 (BioGRID) [PMID 23973329]; SNAI1 (BioGRID) [PMID 29331416]; SNRNP70 (BioGRID) [PMID 29802200]; SOAT1 (IntAct/BioGRID) [PMID 29128334]; SOCS2 (BioGRID) [PMID 28883622]; SOX2 (BioGRID) [PMID 34732716]; SPACA1 (IntAct/BioGRID) [PMID 28514442]; SPRTN (BioGRID) [PMID 33567341]; SRC (IntAct/BioGRID) [PMID 31980649]; STRN4 (IntAct/BioGRID/HPRD) [PMID 16169070]; STS (IntAct) [PMID 17174955]; SULT1C2 (BioGRID) [PMID 33961781]; SULT2B1 (BioGRID) [PMID 33961781]; SURF1 (IntAct) [PMID 23260140]; TEKT4 (IntAct/BioGRID) [PMID 25416956]; TERF2IP (IntAct) [PMID 21044950]; TET2 (BioGRID) [PMID 29735542]; TFCP2 (BioGRID) [PMID 31501420]; TGM1 (BioGRID) [PMID 33961781]; TGM2 (BioGRID) [PMID 30590033]; THBS3 (IntAct/BioGRID) [PMID 28514442]; TIMM10 (IntAct/BioGRID) [PMID 14726512, 22939629].
SLC25A6 interacts with TIMM13 (BioGRID) [PMID 22939629]; TIMM21 (IntAct) [PMID 23260140]; TIMM50 (BioGRID) [PMID 22939629]; TIMM9 (BioGRID) [PMID 22939629]; TMCO3 (IntAct/BioGRID) [PMID 28514442]; TMEM106B (BioGRID) [PMID 33545068]; TMEM223 (IntAct) [PMID 23260140]; TMEM62 (IntAct) [PMID 16169070]; TMEM70 (BioGRID) [PMID 32877691]; TMPRSS11B (BioGRID) [PMID 34709727]; TNFRSF10C (IntAct) [PMID 16169070]; TNFRSF1A (IntAct) [PMID 14743216]; TNFRSF1B (IntAct) [PMID 14743216]; TNFSF8 (BioGRID) [PMID 33961781]; TNIP2 (BioGRID) [PMID 27609421]; TOMM20 (BioGRID) [PMID 26344197]; TOMM22 (IntAct/BioGRID) [PMID 28514442]; TOMM70 (IntAct) [PMID 34502139]; TP53 (BioGRID) [PMID 32807901]; TPP1 (IntAct) [PMID 17174955]; TPT1 (IntAct) [PMID 27607350]; TRADD (IntAct) [PMID 14743216]; TRAF1 (IntAct/BioGRID) [PMID 25416956]; TREX2 (BioGRID) [PMID 33961781]; TRIM11 (BioGRID) [PMID 34767673].
SLC25A6 interacts with TRIM14 (BioGRID) [PMID 29053956]; TRIM23 (IntAct/BioGRID) [PMID 25416956]; TRIM24 (BioGRID) [PMID 35803934]; TRIM25 (IntAct/BioGRID) [PMID 22810585, 29117863]; TRIM28 (BioGRID) [PMID 29955894]; TRIM67 (BioGRID) [PMID 36215168]; TRIP6 (IntAct/BioGRID) [PMID 25416956]; TUBA1A (IntAct/BioGRID) [PMID 29568061]; TXNIP (BioGRID) [PMID 29378950]; TYMP (BioGRID) [PMID 33961781]; TYRO3 (IntAct/BioGRID) [PMID 35384245]; UBE2O (BioGRID) [PMID 36273042]; UBL4A (BioGRID) [PMID 23246001]; UBQLN2 (BioGRID) [PMID 30442662]; UCHL3 (BioGRID) [PMID 30559450]; UFL1 (BioGRID) [PMID 32807901]; UQCRC1 (BioGRID) [PMID 22939629]; VAMP2 (BioGRID) [PMID 22939629]; VAV1 (IntAct/BioGRID) [PMID 31980649]; VCP (BioGRID) [PMID 35562734]; VDAC1 (IntAct/BioGRID) [PMID 17174955, 21370995, 29128334]; VIM (IntAct/BioGRID/HPRD) [PMID 16169070]; VIRMA (BioGRID) [PMID 29507755]; VRK3 (BioGRID) [PMID 28927264]; VSIG4 (IntAct/BioGRID) [PMID 26186194, 28514442, 33961781].
SLC25A6 interacts with YAP1 (BioGRID) [PMID 31501420]; YWHAE (BioGRID) [PMID 17979178]; YWHAH (IntAct) [PMID 17979178]; ZBTB1 (BioGRID) [PMID 24657165]; ZC3H18 (IntAct/BioGRID) [PMID 29298432]; ZDHHC5 (IntAct) [PMID 31402609]; ZEB1 (BioGRID) [PMID 34462429]; ZNF598 (BioGRID) [PMID 28685749]; ZRANB1 (BioGRID) [PMID 35944360].